# Rap protein signal transduction

Organism: Xenopus tropicalis
Source: Gene Ontology annotations
Aspect: biological process
Evidence codes: IBA biological aspect of ancestor; IEA electronic annotation

An intracellular signaling cassette in which a small monomeric GTPase of the Rap subfamily relays a signal.

Genes annotated directly: acts upstream of or within, IEA | involved in, IBA (5):
- rap2c (RAP2C, member of RAS oncogene family)
- rap1a (RAP1A, member of RAS oncogene family)
- rap1b (RAP1B, member of RAS oncogene family)
- rap2b (RAP2B, member of RAS oncogene family)
- rap2a (RAP2A, member of RAS oncogene family)

Genes annotated directly: involved in, IBA (5):
- rapgef1 (Rap guanine nucleotide exchange factor 1)
- rapgef3 (Rap guanine nucleotide exchange factor 3)
- rapgef4 (Rap guanine nucleotide exchange factor 4)
- rapgef5 (Rap guanine nucleotide exchange factor 5)
- rapgefl1 (Rap guanine nucleotide exchange factor like 1)

Identifier: GO:0032486
Parent terms: is a small GTPase-mediated signal transduction
